Organism: Homo sapiens
Source: Gene Ontology annotations
Aspect: biological process
Evidence codes: IDA direct assay; IEA electronic annotation; IMP mutant phenotype

Genes annotated directly (4):
- ABCB8 (ATP binding cassette subfamily B member 8): involved in, IDA PMID:31435016
- CCDC51 (coiled-coil domain containing 51): involved in, IDA PMID:31435016
- GHITM (growth hormone inducible transmembrane protein): involved in, IEA
- LETM1 (leucine zipper and EF-hand containing transmembrane protein 1): involved in, IMP PMID:36055214

Complexes and other annotated entities (1):
- MITOK-MITOSUR mitochondrial potassium channel complex: involved in, IDA PMID:31435016

GO term: mitochondrial potassium ion transmembrane transport
The process in which a potassium ion is transported across a mitochondrial membrane, into or out of the mitochondrion.
Identifier: GO:0140141
Parent terms: is a potassium ion transmembrane transport
